TXNDC12 (Homo sapiens): relations recorded in curated interaction databases

TXNDC12 interacts with AAR2 (BioGRID) [PMID 28515276]; ABHD10 (BioGRID) [PMID 31536960, 35831314]; ABHD11 (BioGRID) [PMID 31536960]; ACADSB (BioGRID) [PMID 31536960]; ACADVL (BioGRID) [PMID 31536960]; AK2 (BioGRID) [PMID 31536960]; AK3 (BioGRID) [PMID 31536960]; AK4 (BioGRID) [PMID 31536960]; ARHGEF1 (IntAct/BioGRID) [PMID 32203420]; ATG16L1 (BioGRID) [PMID 37689310]; BAP1 (BioGRID) [PMID 35446349]; BRAF (IntAct/BioGRID) [PMID 31980649]; BTRC (BioGRID) [PMID 37689310]; C1orf198 (BioGRID) [PMID 31536960]; CAMLG (IntAct/BioGRID) [PMID 32296183]; CAV1 (IntAct/BioGRID) [PMID 31980649]; CCNF (BioGRID) [PMID 36114006]; CDC42 (BioGRID) [PMID 31536960]; COA4 (BioGRID) [PMID 31536960]; COMT (BioGRID) [PMID 31536960]; COP1 (BioGRID) [PMID 37689310]; COX17 (BioGRID) [PMID 31536960]; CTSB (BioGRID) [PMID 31536960, 34709727]; CTSL (BioGRID) [PMID 34709727]; CTSS (BioGRID) [PMID 34709727].
TXNDC12 interacts with CUL3 (BioGRID) [PMID 35563538]; CYB5R3 (BioGRID) [PMID 31536960]; CYP51A1 (BioGRID) [PMID 31536960]; DCAF10 (BioGRID) [PMID 37689310]; DCAF12 (BioGRID) [PMID 37689310]; DCAF13 (BioGRID) [PMID 37689310]; DDRGK1 (BioGRID) [PMID 32807901]; DET1 (BioGRID) [PMID 37689310]; DIAPH2 (BioGRID) [PMID 31536960]; DPF2 (IntAct/BioGRID) [PMID 32296183]; EFTUD2 (BioGRID) [PMID 28515276]; ENO1 (BioGRID) [PMID 31536960]; EPHA10 (IntAct/BioGRID) [PMID 35384245]; ESR1 (BioGRID) [PMID 33731348]; FBP1 (BioGRID) [PMID 32041737]; FKBP4 (BioGRID) [PMID 31536960]; FKBP7 (IntAct/BioGRID) [PMID 32296183]; FXN (BioGRID) [PMID 31536960]; GABARAPL2 (BioGRID) [PMID 31536960]; GABRQ (IntAct/BioGRID) [PMID 30021884]; GATD3 (BioGRID) [PMID 31536960]; GIMAP8 (BioGRID) [PMID 31536960]; GLRX5 (BioGRID) [PMID 31536960]; GNB2 (BioGRID) [PMID 37689310]; GOT2 (BioGRID) [PMID 31536960].
TXNDC12 interacts with GUK1 (BioGRID) [PMID 31536960]; H2AX (IntAct/BioGRID) [PMID 20000738]; HADH (BioGRID) [PMID 31536960]; HCCS (BioGRID) [PMID 31536960]; HCK (IntAct/BioGRID) [PMID 31980649]; HINT1 (BioGRID) [PMID 31536960]; HMGCL (BioGRID) [PMID 31536960]; HNF1A (BIND) [PMID 14988562]; HNF4A (BIND) [PMID 14988562]; HSPA5 (BioGRID) [PMID 36042349]; IQGAP2 (BioGRID) [PMID 26344197]; KIAA1549 (BioGRID) [PMID 31980649]; KIF23 (BioGRID) [PMID 31586073]; KLHL2 (IntAct/BioGRID) [PMID 21516116, 25416956, 31515488]; LAMTOR2 (BioGRID) [PMID 31536960]; LYPLA1 (BioGRID) [PMID 31536960]; MAPT (IntAct) [PMID 35063084]; MCF2L2 (IntAct/BioGRID) [PMID 32203420]; MPST (BioGRID) [PMID 31536960]; MSRB2 (BioGRID) [PMID 31536960]; MSRB3 (BioGRID) [PMID 31536960]; MTHFD2 (BioGRID) [PMID 31536960]; MTPN (BioGRID) [PMID 31536960]; MX2 (BioGRID) [PMID 31536960]; MYC (BioGRID) [PMID 36424410].
TXNDC12 interacts with MZT2A (IntAct/BioGRID) [PMID 28514442, 33961781]; MZT2B (IntAct/BioGRID) [PMID 28514442, 33961781]; NENF (BioGRID) [PMID 31536960]; NME7 (IntAct/BioGRID) [PMID 28514442, 33961781]; NOS2 (BioGRID) [PMID 31536960]; NPLOC4 (BioGRID) [PMID 35831314]; NPM1 (BioGRID) [PMID 23402259]; ONECUT1 (BIND) [PMID 14988562]; PEBP1 (IntAct/BioGRID) [PMID 31536960, 31980649]; PIH1D1 (BioGRID) [PMID 28515276]; PKM (BioGRID) [PMID 31536960]; PMPCA (BioGRID) [PMID 31536960]; PPA2 (BioGRID) [PMID 31536960]; PRDX5 (BioGRID) [PMID 31536960]; PRKD1 (IntAct/BioGRID) [PMID 31980649]; PRNP (IntAct/BioGRID) [PMID 29791485]; PSAP (BioGRID) [PMID 31536960]; PTEN (IntAct) [PMID 34591642]; PTPRO (BioGRID) [PMID 27432908]; PWP1 (BioGRID) [PMID 37689310]; RAB11FIP5 (BioGRID) [PMID 31536960]; RAB1A (BioGRID) [PMID 31536960]; RAB7A (BioGRID) [PMID 31536960]; RARA (BioGRID) [PMID 23402259]; RBBP7 (BioGRID) [PMID 37689310].
TXNDC12 interacts with RIGI (BioGRID) [PMID 32513696]; RNF4 (BioGRID) [PMID 29180619]; SAR1B (BioGRID) [PMID 35271311]; SBF2 (IntAct/BioGRID) [PMID 27880917]; SGTA (IntAct/BioGRID) [PMID 25416956]; SGTB (IntAct/BioGRID) [PMID 25416956, 32296183]; SH2D3C (IntAct/BioGRID) [PMID 31980649]; SMU1 (BioGRID) [PMID 37689310]; SND1 (BioGRID) [PMID 35831314]; SRI (BioGRID) [PMID 31536960]; SUMF2 (BioGRID) [PMID 31536960]; TBCA (BioGRID) [PMID 31536960]; TGOLN2 (BioGRID) [PMID 35696571]; TLN1 (BioGRID) [PMID 22939629]; TM2D3 (IntAct/BioGRID) [PMID 28514442, 33961781]; TMEM106B (BioGRID) [PMID 33545068]; TNIP2 (BioGRID) [PMID 27609421]; TRIAP1 (BioGRID) [PMID 31536960]; TRIM25 (BioGRID) [PMID 29117863]; TRIM67 (BioGRID) [PMID 36215168]; TUBG1 (IntAct/BioGRID) [PMID 28514442, 33961781]; TUBGCP2 (IntAct/BioGRID) [PMID 28514442, 33961781]; TUBGCP3 (IntAct/BioGRID) [PMID 28514442, 33961781]; TUBGCP4 (IntAct/BioGRID) [PMID 28514442, 33961781]; TUBGCP5 (IntAct/BioGRID) [PMID 28514442, 33961781].
TXNDC12 interacts with TUBGCP6 (IntAct/BioGRID) [PMID 28514442, 33961781]; TXLNA (BioGRID) [PMID 22939629]; TXN (BioGRID) [PMID 31536960]; TXNRD2 (BioGRID) [PMID 31536960]; UBQLN1 (IntAct/BioGRID) [PMID 25416956, 31515488]; UBQLN2 (IntAct/BioGRID) [PMID 32296183]; UFL1 (BioGRID) [PMID 32807901]; VBP1 (BioGRID) [PMID 26344197]; WDR53 (BioGRID) [PMID 37689310]; WDTC1 (BioGRID) [PMID 37689310]; YTHDC1 (IntAct/BioGRID) [PMID 30021884]; ZDHHC17 (IntAct/BioGRID) [PMID 24705354]; ZRANB1 (BioGRID) [PMID 35944360].